# GOBP_OXYGEN_METABOLIC_PROCESS

Organism: Mus musculus
Source: MSigDB 2026.2.Mm, GO biological process

oxygen metabolic process

Members (6):
Rnf34, Fkrp, Fmo2, Cox6b2, Nox1, Abcc9

Exact source: GO:0072592
